PMC7303308-DataSheet 1.xlsx-EI Up-DTE-Gene ID
Homo sapiens, Enrichr library Rummagene signatures

Study: PMC7303308
Set type: gene sets mined from supplementary tables of open-access papers
Resource: https://rummagene.com/

Labelled up (23):
- MDGA2 (MAM domain containing glycosylphosphatidylinositol anchor 2)
- DENND5B (DENN domain containing 5B)
- SRSF1 (serine and arginine rich splicing factor 1)
- PPM1H (protein phosphatase, Mg2+/Mn2+ dependent 1H)
- CLTC (clathrin heavy chain)
- INSYN1 (inhibitory synaptic factor 1)
- MTMR2 (myotubularin related protein 2)
- AIF1L (allograft inflammatory factor 1 like)
- UTP6 (UTP6 small subunit processome component)
- RYR2 (ryanodine receptor 2)
- SLC38A3 (solute carrier family 38 member 3)
- VSNL1 (visinin like 1)
- ECHS1 (enoyl-CoA hydratase, short chain 1)
- ARHGEF12 (Rho guanine nucleotide exchange factor 12)
- CHST11 (carbohydrate sulfotransferase 11)
- RBMS3 (RNA binding motif single stranded interacting protein 3)
- TMEM243 (transmembrane protein 243)
- ACVR2A (activin A receptor type 2A)
- ARGLU1 (arginine and glutamate rich 1)
- PPP2R1B (protein phosphatase 2 scaffold subunit Abeta)
- LIG3 (DNA ligase 3)
- ANK3 (ankyrin 3)
- CADPS (calcium dependent secretion activator)
